Organism: Homo sapiens
Source: Harmonizome
Phenotype-causing gene mutations of human phenotypes from disease knowledgebases

limited neck range of motion: GDF6, MEOX1, NOG
perifollicular fibrosis: MBTPS2, SAT1
  Presence of excess fibrous connective tissue surrounding hair follicules. (Human Phenotype Ontology, HP_0030054)
protruding coccyx: TBX15
episodic hyperhidrosis: RETREG1, ELP1, WNK1
  Intermittent episodes of abnormally increased perspiration. (Human Phenotype Ontology, HP_0001069)
interrupted aortic arch: DIS3L2, GATA6, TBX1
  Non-continuity of the arch of aorta with an atretic point or absent segment. (Human Phenotype Ontology, HP_0011611)
prominent nasolabial fold: MYH3, NF1, TNNI2, TNNT3, TPM2
  Exaggerated bulkiness of the crease or fold of skin running from the lateral margin of the nose, where nasal base meets the skin of the face, to a point just lateral to the corner of the mouth (cheilion, or commissure). (Human Phenotype Ontology, HP_0005272)
hepatic amyloidosis: TNFRSF1A
  A form of amyloidosis that affects the liver. (Human Phenotype Ontology, HP_0012280)
eyelid apraxia: MAPT, PANK2, SYNJ1
stapes ankylosis: NOG, POU3F4
  Stapes ankylosis refers to congenital or acquired fixation of the stapes (the stirrup-shaped small bone or ossicle in the middle ear), which is associated with conductive hearing resulting from impairment of the sound-conduction mechanism (the external auditory canal, tympanic membrane, and/or middle-ear ossicles). (Human Phenotype Ontology, HP_0000381)
fusion of midphalangeal joints: NOG
elevated urinary vanillylmandelic acid: NME1
  An increased concentration of vanillylmandelic acid in the urine. (Human Phenotype Ontology, HP_0011978)
spontaneous pneumothorax: ADAMTS2, COL3A1, FLCN
  Pneumothorax occurring without traumatic injury to the chest or lung. (Human Phenotype Ontology, HP_0002108)
toe extensor amyotrophy: MYH7
  Atrophy of the extensor digitorum longus muscles, which mediate extension of the toes. (Human Phenotype Ontology, HP_0011916)
involuntary jerking movements: TH
waldenstrom macroglobulinemia: MYD88
  A malignant monoclonal gammopathy characterized by a high level of an IgM monoclonal protein. (Human Phenotype Ontology, HP_0005508)
frontal encephalocele: ESCO2
reduced amplitude of b-wave (erg): CABP4, CACNA2D4, RS1
  An abnormal reduction in the amplitude of the b-wave in electroretinography. (Human Phenotype Ontology, HP_0007984)
lipoma of corpus callosum: ALX3
dislocated wrist: FLNB
  An injury of the wrist with displacement of any of the eight carpal bones. (Human Phenotype Ontology, HP_0003994)
nonprogressive cerebellar ataxia: ABCB7, DNAJC19, ITPR1
prominent nipples: INSR, RAB3GAP2
bony paranasal bossing: ANKH, GJA1
pyelonephritis: CFI, KCTD1, XDH
impaired tactile sensation: DCAF8, SETX
  A reduced sense of touch (tactile sensation). This is usually tested with a wisp of cotton or a fine camel's hair brush, by asking patients to say 'now' each time they feel the stimulus. (Human Phenotype Ontology, HP_0010830)
reduced protein c activity: DPM1, PROC
episodic quadriplegia: ATP1A2, ATP1A3
  Intermittent episodes of paralysis of all four limbs. (Human Phenotype Ontology, HP_0200072)
diaphragmatic eventration: CHRNG, IGHMBP2, LRP2, MTM1, PLOD3, STRA6
hyperechogenic pancreas: ASXL1
protein-losing enteropathy: CCBE1, DGAT1, MPI
  OMIM mapping confirmed by DO. [SN]. (Human Disease Ontology, DOID_10611)
glutaric acidemia: ETFA, ETFB, ETFDH
  An increased concentration of glutaric acid in the blood. (Human Phenotype Ontology, HP_0003530)

Collection: HPO Gene-Disease Associations
